Atg12-Atg5-Atg16 complex
Gallus gallus, Gene Ontology annotations

A protein complex required for the expansion of the autophagosomal membrane. In budding yeast, this complex consists of Atg12p, Atg5p and Atg16p.

Identifier: GO:0034274
Parent terms: is a transferase complex; part of cytoplasm
Aspect: cellular component
Evidence codes: IEA electronic annotation

Genes annotated directly (2):
- WDFY3 (WD repeat and FYVE domain containing 3): colocalizes with, IEA
- ATG3 (autophagy related 3): part of, IEA
